Organism: Mus musculus
Source: Rat Genome Database disease ontology annotations
Evidence codes: IAGP association of genotype and phenotype; ISO sequence orthology

Genes annotated directly (1):
- Hjv (hemojuvelin BMP co-receptor): IAGP from MouseDO; ISO from OMIM; ISO from ClinVar PMID:14647275

Disease: hemochromatosis type 2A
A hemochromatosis type 2 that has material basis in homozygous or compound heterozygous mutation in the HJV gene on chromosome 1q21.
Identifier: DOID:0111027
Synonyms: HFE2A; HJV-related condition
Parent terms: is a hemochromatosis type 2
